# RES complex

Organism: Saccharomyces cerevisiae S288C
Source: Gene Ontology annotations
Aspect: cellular component
Evidence codes: IDA direct assay; IPI physical interaction

A protein complex that is required for efficient splicing, and prevents leakage of unspliced pre-mRNAs from the nucleus (named for pre-mRNA REtention and Splicing). In Saccharomyces, the complex consists of Ist3p, Bud13p, and Pml1p.

Genes annotated directly (3):
- BUD13 (Bud13p): part of, IDA PMID:15565172; IPI PMID:25218446
- IST3 (U2 snRNP complex subunit IST3): part of, IDA PMID:15565172; IPI PMID:25218446
- PML1 (Pml1p): part of, IDA PMID:15565172; IPI PMID:25218446

Identifier: GO:0070274
Synonyms: pre-mRNA retention and splicing complex
Parent terms: is a nuclear protein-containing complex
